Organism: Xenopus tropicalis
Source: Alliance of Genome Resources disease annotations
Evidence codes: IEA electronic annotation

Associated genes (1):
- tmtc3 (transmembrane and tetratricopeptide repeat containing 3): implicated via orthology, IEA based on TMTC3 (Hsa)

Disease: lissencephaly 8
A lissencephaly characterized by delayed psychomotor development, intellectual disability with poor or absent speech, early-onset refractory seizures, and hypotonia that has material basis in homozygous or compound heterozygous mutation in the TMTC3 gene on chromosome 12q21.32.
Identifier: DOID:0112233
Synonyms: LIS8; TMTC3-RELATED CONDITION
Parent terms: is a lissencephaly; is a autosomal recessive disease
